Organism: Macaca mulatta
Source: Gene Ontology annotations
Aspect: biological process
Evidence codes: IEA electronic annotation

Genes annotated directly (2):
- APOH (apolipoprotein H): involved in, IEA
- MAEA (macrophage erythroblast attacher, E3 ubiquitin ligase): involved in, IEA

Further genes annotated to more specific terms (1):
- EPO (erythropoietin)

GO term: negative regulation of myeloid cell apoptotic process
Any process that stops, prevents, or reduces the frequency, rate, or extent of a myeloid cell apoptotic process.
Identifier: GO:0033033
Synonyms: down regulation of myeloid cell apoptosis; down-regulation of myeloid cell apoptosis; downregulation of myeloid cell apoptosis
Parent terms: is a regulation of myeloid cell apoptotic process; is a negative regulation of apoptotic process
Regulates: negatively regulates myeloid cell apoptotic process
Child terms with annotated genes: negative regulation of erythrocyte apoptotic process (1)
